Term: 46,XX sex reversal
Species: Homo sapiens
Database: DISEASES (Jensen lab), knowledge channel; confidence from 1 to 5
Description: A gonadal dysgenesis characterized by presentation of an XX karyotype and male external genitalia ranging from normal to ambiguous.
Identifier: DOID:0111760
Synonyms: 46, XX gonadal sex reversal; 46, XX testicular disorder of sex development; 46, XX Testicular Disorders of Sex Development; 46, XX Testicular DSD; De la Chapelle syndrome; SRXX
Parent terms: is a gonadal dysgenesis; is a 46, XX Disorders of Sex Development

Genes annotated directly: confidence 5, MedlinePlus (5):
NR5A1 WT1 SOX9 SOX3 SRY
